# DZIP1L

Organism: Homo sapiens
Source: Enrichr library Enrichr Submissions TF-Gene Coocurrence
Set type: genes that most often occur with a transcription factor in gene lists submitted by users
Resource: http://amp.pharm.mssm.edu/Enrichr

Genes (299):
ABCA1, ACTA2, ACTN1, ADAM12, ADAM19, ADAMTS1, AEBP1, AHNAK, AKAP12, AMOTL2, ANGPTL2, ANGPTL4, ANK1, ANK3, ANO1, ANTXR1, ANXA3, ARHGAP42, ARHGEF17, ATF3, AURKB, AXL, BCAT1, BGN, BHLHE40,
BICC1, BMP1, CACNA1A, CACNA2D1, CADM1, CADPS2, CALD1, CAV1, CAVIN1, CCDC80, CCN1, CCN2, CCND1, CCND2, CD44, CDC42EP3, CDH11, CDH2, CDKN1A, CELSR1, CHD6, CHEK2, COL12A1, COL16A1, COL18A1,
COL1A1, COL1A2, COL3A1, COL4A1, COL4A2, COL5A1, COL5A2, COL5A3, COL6A1, COL6A2, COL6A3, COL7A1, COL8A1, COLEC11, CRIM1, CSF1, CSPG4, CSTB, CTDSP2, CTHRC1, CX3CL1, CXCL10, CXCL12, CYP1B1, DCLK1,
DDAH1, DDR2, DENND2B, DHRS3, DKK3, DLC1, DNPEP, DPYSL2, DPYSL3, DUSP1, DUSP5, DUSP6, EFNB2, EGR1, EML1, EMP1, EMP2, ENPP2, EPHX1, ERRFI1, ETS1, ETV5, F2R, F3, FADS1,
FANCA, FAT1, FBLN1, FBLN2, FBLN5, FBN1, FGFR1, FGFR2, FHL2, FHOD3, FLNB, FLNC, FLRT2, FLRT3, FMO4, FN1, FOS, FOSL2, FRAS1, FST, FSTL1, FZD2, FZD9, GAS7, GJA1,
GJC1, GLI2, GLI3, GLIPR2, GPC6, GPX8, GRB10, GSN, GULP1, HECA, HHAT, HMCN1, HOOK1, HOOK2, HSPG2, HTRA1, ID2, ID3, ID4, IER3, IGF2BP2, IGFBP2, IGFBP3, IGFBP4, IGFBP5,
IGFBP7, INHBA, INHBB, IRS2, ITGA5, ITM2C, ITPR1, JAG1, KALRN, KIRREL1, KLF4, LAMA2, LAMA5, LAMB1, LAMC2, LGALS1, LGALS12, LGALS3, LHFPL2, LHFPL6, LOX, LOXL1, LOXL2, LPAR1, LRIG1,
LRP1, LRP4, LTBP1, LTBP2, LTBP4, MATN2, MDK, MEIS2, MFGE8, MGP, MKI67, MMP14, MMP2, MN1, MRC2, MRTFA, MSRB3, MYL9, MYLK, MYOF, NAV2, NCALD, NCAM1, NCOA3, NES,
NEXN, NOTCH3, NPR3, NR4A1, NRP1, NRP2, NT5E, OLFML3, OSBPL3, PALLD, PCDH7, PCDHB16, PCOLCE2, PDGFC, PDGFRB, PDLIM7, PDPK1, PDZRN3, PGF, PHLDB1, PHLDB2, PKN1, PLAGL1, PLAT, PLAU,
PLAUR, PLCE1, PLOD2, PLPP3, PLXNA2, PLXND1, PMEPA1, PMP22, POLR1G, POSTN, PRKCSH, PRNP, PROM1, PROS1, PRRX1, PRSS23, PTGS2, PTP4A3, PTPN14, PXDN, RAB34, RAI14, RHOB, ROBO1, ROR1,
RUNX1, S100A6, SEMA3C, SERPINB8, SERPINE1, SERPINE2, SERPINH1, SERTAD4, SFRP1, SGK1, SGK3, SLC1A3, SLC7A11, SLIT2, SLIT3, SMIM29, SORCS2, SPARC, SPP1, SULF1, SYNE1, TAGLN, TEAD1, TGFB2, TGFB3,
TGFBI, TGFBR3, TGM2, THBS1, THBS3, TIMP3, TINAGL1, TNC, TNFRSF19, TNS1, TPBG, TPM1, TPM2, TSPAN2, UNC5B, UPP1, VCAN, VEGFA, VGLL3, VIM, VSIG2, WNT5A, WWTR1, ZFHX3
